Organism: Xenopus tropicalis
Source: Gene Ontology annotations
Aspect: biological process
Evidence codes: IBA biological aspect of ancestor

Genes annotated directly: involved in, IBA (18):
- hrh4.f1 (histamine receptor H4 gene f1)
- hrh4.g3 (histamine receptor H4 gene g3)
- LOC116411749 (histamine H3 receptor-like)
- LOC116411748 (histamine H3 receptor-like)
- LOC116411746 (histamine H3 receptor-like)
- chrm5 (cholinergic receptor, muscarinic 5)
- chrm4 (cholinergic receptor, muscarinic 4)
- hrh4.f7 (histamine receptor H4 gene f7)
- hrh4.e1 (histamine receptor H4 gene e1)
- chrm1 (cholinergic receptor, muscarinic 1)
- hrh4.f2 (histamine receptor H4 gene f2)
- hrh4.g1 (histamine receptor H4 gene g1)
- chrm2 (cholinergic receptor, muscarinic 2)
- hrh4.d1 (histamine receptor H4 gene d1)
- LOC116411747 (histamine H3 receptor-like)
- hrh4.f5 (histamine receptor H4 gene f5)
- hrh4.f6 (histamine receptor H4 gene f6)
- chrm3 (cholinergic receptor, muscarinic 3)

GO term: adenylate cyclase-inhibiting G protein-coupled acetylcholine receptor signaling pathway
An adenylate cyclase-inhibiting G protein-coupled receptor signaling pathway initiated by acetylcholine binding to its receptor, and ending with the regulation of a downstream cellular process.
Identifier: GO:0007197
Synonyms: muscarinic acetylcholine receptor, adenylate cyclase inhibiting pathway; muscarinic acetylcholine receptor, adenylyl cyclase inhibiting pathway
Parent terms: is a adenylate cyclase-inhibiting G protein-coupled receptor signaling pathway; is a G protein-coupled acetylcholine receptor signaling pathway
